Organism: Homo sapiens
Source: ChEA3 tissue library, circulatory
Content: genes co-expressed with the factor in samples of this tissue

Co-expressed genes (300):
ZNF879, BBS12, IFT70A, IFT70B, KIAA0753, ZNF112, VPS41, PRPF18, ANKRA2, CALHM5, CATSPERE, IFTAP, ZNF322, ZMYM4, XPC, IGBP1, RP11-611O2.3, TM9SF2, FSIP1, AC026348.1, RMND1, COPB2, ZNF155, EXOC1, USO1,
ADAMTS6, TP53BP1, DHX40, ZNF311, ZNF211, ETAA1, ZNF223, BDH2, ATMIN, ZNF627, PLK2, RUFY1, NBR1, RALBP1, SEC31A, OS9, FRG1CP, FXR1, GOLGA5, FSBP, CCNG1, AL109923.1, ZNF658B, RP11-244H3.4, KDM5B,
BIVM-ERCC5, ZNF300, NEK11, YPEL4, ATP7B, ZNF449, DDX50, RP11-432B6.3, ZSCAN9, PTGFRN, DHX32, CDYL, WASHC2A, EPRS1, MCU, LACC1, WDR11, CEP120, AC084219.2, CDKL4, COMMD3-BMI1, ZNF572, IQUB, TVP23C-CDRT4, ITGB1P1,
EIF4B, DZIP1, HDLBP, MINAR1, XPOT, RPL13AP5, AP3B1, FER1L6, ADPRM, GMPR2, TCEAL8, OSTC, CARD6, AC090094.1, RNF214, RP11-111K18.1, BOD1, MTRF1, GLT8D1, AGA, EEF1B2P3, ZFYVE9, TTC23, ST13, MSH3,
GSPT2, COPB1, CFAP58, IMPACT, BBS7, CHD3, HSD11B1, CTD-3092A11.3, CTC-471F3.5, SERF1AP1, SPTLC1, RBFOX2, SPIN3, EXD2, ANKZF1, POT1, RRAGB, EEF1B2, LRRC27, TMTC4, NSFP1, FAM114A1, IFT46, SLC35B3, UBE2H,
C1orf74, C8orf48, ZSCAN20, LARS1, ERMAP, DPP4, WARS2, ZNF222, LCA5, VIPAS39, RNF20, RP11-65B7.2, TULP3, RPL32P29, CPD, SKIC3, IFT74, FAP, MFAP1, RCN1, RBMX2, TRIM37, AL022397.1, ZNF184, PSEN1,
KRCC1, EIF3E, ZNF32, ALKBH3, SPESP1, GPRASP2, ZNF616, LAMA4, TIMMDC1, RWDD2A, TIGD2, ZFP62, DOCK1, ZNF132, EID1, ZNF221, AC005255.3, NUCB2, OR52A5, WASHC2C, LRRC17, USP40, EIF2A, RPL26, SPECC1L,
MICU1, ZNF613, PDE7B, TRIM39, DNAI3, POLR2B, CHD8, ZNF343, NRSN1, CFAP43, ZNF140, TXNRD3, ZNF502, CCL11, ARMCX6, EIF4E2, ARHGAP21, PLS3, TRAPPC11, HEXB, RAB9A, CRNKL1, BCAT1, ZSCAN23, GPR161,
NAXD, GTF3C3, RP11-903H12.5, CTD-2331H12.8, FBH1, DYM, EFNB3, OPTN, NUB1, TMSB4XP6, IL36RN, RAB3GAP1, SEC11A, LMAN1, KLHL5, ZNF625-ZNF20, ING4, IWS1, ZKSCAN4, ZNF146, PTGS1, AC009120.3, NPR3, SPATA18, GORAB,
ZNF501, ZMYND11, SEC23A, TIGD6, ATRN, TIMM8AP1, TRIM34, GDI2, CUL1, EIF3H, JRKL, SF3B1, TBK1, PIERCE2, NUDT12, DNAAF11, CCDC121, VPS39, HARS2, GOPC, BFSP1, DDB1, SLU7, RP11-231C18.3, ZNF229,
SMARCAD1, FKBP9, GTF2E2, GPX8, CLNS1A, SETD3, WDR47, ZNF337, PPFIBP2, HMGB3P22, ISCU, LIPK, NACA, EVC2, DYNC1I2, CBX3P2, KYAT3, BBS9, TSPAN3, TRIM17, TPM4, B4GAT1, RPS3A, PIGCP1, SEL1L,
ZKSCAN8P1, UNC50, APLF, ZNF263, TIGD7, SIX4, SLC9D1, FZD6, TLCD4-RWDD3, TREML2, ELP2, CHMP3, COQ5, RP11-466H18.1, DPH5, STEAP1, RPS17, DCAF6, FRMD6, ARMCX1, ZMAT4, ACAD11, HSD17B4, MTNAP1, SARS1

Transcription factor: ZSCAN26 (zinc finger and SCAN domain containing 26)
